Set: diazoxide
Species: Homo sapiens
Database: Harmonizome dataset Guide to Pharmacology Chemical Ligands of Receptors
Description: A benzothiadiazine that is the S,S-dioxide of 2H-1,2,4-benzothiadiazine which is substituted at position 3 by a methyl group and at position 7 by chlorine. A peripheral vasodilator, it increases the concentration of glucose in the plasma and inhibits the secretion of insulin by the beta- cells of the pancreas. It is used orally in the management of intractable hypoglycaemia and intravenously in the management of hypertensive emergencies. (Chemical Entities of Biological Interest Ontology, CHEBI_4495)
Link: http://www.guidetopharmacology.org/GRAC/LigandDisplayForward?ligandId=2409
Set type: ligand (chemical)
Association: receptor-ligand (chemical) associations by expert curation
Measurement: association by literature curation

Genes (2):
- KCNJ8 (potassium inwardly rectifying channel subfamily J member 8)
- KCNJ11 (potassium inwardly rectifying channel subfamily J member 11)
